Relations of Homo sapiens CENPK in curated interaction databases, through Pathway Commons

CENPK interacts with AP1G2 (BioGRID) [PMID 25416956]; APEX1 (BioGRID) [PMID 28986522]; ASS1 (BioGRID) [PMID 26344197]; BMI1 (IntAct/BioGRID) [PMID 34316702]; CENPA (BioGRID) [PMID 15009096]; CENPH (IntAct/BioGRID) [PMID 16622420, 24981860, 25416956, 32296183, 33961781]; CENPI (IntAct/BioGRID) [PMID 24981860, 33961781]; CENPL (BioGRID) [PMID 24981860]; CENPM (BioGRID) [PMID 16622419, 24981860, 35271311]; CENPN (BioGRID) [PMID 16622419, 24981860]; CENPO (IntAct/BioGRID) [PMID 26496610]; CENPQ (IntAct/BioGRID) [PMID 26496610]; CENPS (BioGRID) [PMID 24699063]; CENPU (IntAct/BioGRID) [PMID 16622419, 26496610]; CEP250 (BioGRID) [PMID 33961781]; DHRS12 (BioGRID) [PMID 33961781]; EFNA4 (BioGRID) [PMID 33961781]; FAS (BioGRID) [PMID 34917906]; HSPB1 (IntAct/BioGRID) [PMID 25277244]; ITGB3BP (IntAct/BioGRID) [PMID 26496610]; KDM5C (IntAct/BioGRID) [PMID 26496610]; MAPRE1 (BioGRID) [PMID 35271311]; MRFAP1L1 (IntAct/BioGRID) [PMID 25416956]; NOP2 (IntAct/BioGRID) [PMID 30021884]; PCBD2 (IntAct/BioGRID) [PMID 20211142].
CENPK interacts with PEX14 (IntAct/BioGRID) [PMID 32296183]; PXDN (BioGRID) [PMID 33961781]; RTN4IP1 (IntAct/BioGRID) [PMID 32296183]; SOX6 (BioGRID/HPRD) [PMID 10996314]; SPECC1L (BioGRID) [PMID 33961781]; TOP2A (BioGRID) [PMID 35271311]; TRIM55 (IntAct/BioGRID) [PMID 31391242]; TRIM63 (BioGRID) [PMID 31391242]; WASHC3 (IntAct/BioGRID) [PMID 32296183]; YES1 (BioGRID) [PMID 33961781].
CENPK is in a complex with BMI1 (CORUM) [PMID 15009096]; CBX3 (CORUM) [PMID 15009096]; CBX8 (CORUM) [PMID 15009096]; CENPA (CORUM) [PMID 15009096]; CENPB (CORUM) [PMID 15009096]; CENPC (IntAct/CORUM) [PMID 14681455, 15009096, 16622419, 18007590, 18097444, 36085283]; CENPH (IntAct/CORUM) [PMID 14681455, 15009096, 16622419, 16622420, 18007590, 18097444 and 1 more]; CENPI (IntAct/CORUM) [PMID 14681455, 15009096, 16622420, 18007590, 18097444, 36085283]; CENPL (IntAct/CORUM) [PMID 14681455, 15009096, 16622419, 16622420, 18007590, 18097444 and 1 more]; CENPM (IntAct/CORUM) [PMID 14681455, 15009096, 16622419, 16622420, 18007590, 18097444 and 1 more]; CENPN (IntAct/CORUM) [PMID 14681455, 16622419, 16622420, 18007590, 18097444, 36085283]; CENPO (IntAct/CORUM) [PMID 14681455, 15009096, 16622419, 16622420, 18007590, 18097444 and 1 more]; CENPP (IntAct/CORUM) [PMID 14681455, 16622419, 16622420, 18007590, 18097444, 36085283]; CENPQ (IntAct/CORUM) [PMID 14681455, 16622419, 16622420, 18007590, 18097444, 36085283]; CENPS (IntAct/CORUM) [PMID 14681455, 16622419, 18007590, 18097444, 36085283]; CENPT (IntAct/CORUM) [PMID 14681455, 16622419, 18007590, 18097444, 36085283]; CENPU (IntAct/CORUM) [PMID 14681455, 15009096, 16622419, 16622420, 18007590, 18097444 and 1 more]; CENPW (IntAct) [PMID 14681455, 18007590, 18097444, 36085283]; CENPX (IntAct) [PMID 14681455, 18007590, 18097444, 36085283]; COBLL1 (CORUM) [PMID 15009096]; CUL4A (CORUM) [PMID 15009096]; DDB1 (CORUM) [PMID 15009096]; DHX38 (CORUM) [PMID 15009096]; FBL (CORUM) [PMID 15009096]; HSPA5 (CORUM) [PMID 15009096].
CENPK is in a complex with HSPA8 (CORUM) [PMID 15009096]; ITGB3BP (IntAct/CORUM) [PMID 14681455, 16622419, 16622420, 18007590, 18097444, 36085283]; KIF23 (CORUM) [PMID 15009096]; NUP93 (CORUM) [PMID 15009096]; PLPPR3 (CORUM) [PMID 15009096]; RACGAP1 (CORUM) [PMID 15009096]; RING1 (CORUM) [PMID 15009096]; RNF2 (CORUM) [PMID 15009096]; RSF1 (CORUM) [PMID 15009096]; SHCBP1 (CORUM) [PMID 15009096]; SMARCA5 (CORUM) [PMID 15009096]; SRRT (CORUM) [PMID 15009096]; SSRP1 (CORUM) [PMID 15009096]; SUPT16H (CORUM) [PMID 15009096]; VIRMA (CORUM) [PMID 15009096]; WDR11 (CORUM) [PMID 15009096]; WTAP (CORUM) [PMID 15009096]; ZC3H13 (CORUM) [PMID 15009096]; ZFP91 (CORUM) [PMID 15009096].